Gene list: positive regulation of macroautophagy (GO:0016239)
Species: Caenorhabditis elegans
Database: WormEnrichr library Coexpression Predicted GO Biological Process 2018
Set type: genes predicted for the term from their co-expression with genes already linked to it

Genes (141):
aex-3 afd-1 ags-3 ain-2 apa-2 atg-2 bug-1 C17H11.6 cam-1 cbp-1 cdc-14 ced-11 ceh-20 ceh-27 ceh-6 cfz-2 chd-3 che-12 cht-1 cls-3 cnt-2 coh-1 cpna-5 cst-1 daf-1
daf-19 daf-3 dct-1 ddr-1 dep-1 dgn-1 dlg-1 dpy-22 dpy-23 dpy-27 dsh-1 dys-1 ebax-1 efn-4 egl-27 egl-30 egl-44 elks-1 elt-1 epc-1 epg-7 eya-1 F10E7.9 gei-4 gid-2
grdn-1 hif-1 hlb-1 hlh-30 hrpa-2 hst-3.2 jac-1 jmjd-3.1 jnk-1 kal-1 klc-2 kpc-1 ksr-1 ldb-1 let-19 let-526 let-60 lgl-1 lin-10 lin-17 lin-59 lin-66 lrch-1 lrk-1 M03C11.1
mab-20 madd-2 magi-1 mec-8 mig-10 mig-13 mig-15 mig-2 myrf-2 nhr-25 nsy-1 ogt-1 olrn-1 pbrm-1 pha-4 pix-1 pkn-1 plx-2 pmk-1 pmk-2 pmk-3 ptp-3 ptrn-1 puf-9 rei-2
rho-1 rpm-1 sax-3 sdn-1 sek-1 set-16 shn-1 siah-1 sli-1 sma-9 snx-27 sor-1 spc-1 sup-12 sup-26 sup-37 syd-1 syd-2 syg-1 syg-2 tbx-2 ten-1 tlp-1 toca-1 tpa-1
ttx-1 unc-14 unc-18 unc-33 unc-44 unc-5 unc-51 unc-6 unc-70 unc-73 unc-83 unc-84 vab-3 zag-1 zfp-1 zoo-1
